Transcription factor: AT5G47390 (part 3 of 5)
Species: Arabidopsis thaliana
Database: AGRIS AtRegNet

DAP-seq targets, PMID 27203113, continued:
AT3G29572, AT3G29600, AT3G29615, AT3G29618, AT3G29620, AT3G29633, AT3G29638, AT3G29644, AT3G29660, AT3G29720, AT3G29725, AT3G29736, AT3G29739, AT3G29771, AT3G29772, AT3G29773, AT3G29774, AT3G29776, AT3G29781, AT3G29783, AT3G29786, AT3G29788, AT3G29792, AT3G29797, AT3G29800,
AT3G29805, AT3G29820, AT3G29830, AT3G29970, AT3G30110, AT3G30122, AT3G30145, AT3G30147, AT3G30150, AT3G30160, AT3G30170, AT3G30183, AT3G30190, AT3G30213, AT3G30214, AT3G30240, AT3G30250, AT3G30300, AT3G30310, AT3G30320, AT3G30335, AT3G30370, AT3G30383, AT3G30390, AT3G30391,
AT3G30393, AT3G30400, AT3G30405, AT3G30456, AT3G30520, AT3G30570, AT3G30580, AT3G30582, AT3G30587, AT3G30590, AT3G30600, AT3G30680, AT3G30685, AT3G30690, AT3G30705, AT3G30708, AT3G30710, AT3G30712, AT3G30714, AT3G30715, AT3G30716, AT3G30718, AT3G30721, AT3G30722, AT3G30727,
AT3G30737, AT3G30742, AT3G30745, AT3G30747, AT3G30750, AT3G30769, AT3G30778, AT3G30800, AT3G30803, AT3G30805, AT3G30813, AT3G30820, AT3G30821, AT3G30825, AT3G30836, AT3G30840, AT3G30843, AT3G30845, AT3G30847, AT3G30859, AT3G30867, AT3G30885, AT3G31005, AT3G31068, AT3G31312,
AT3G31317, AT3G31365, AT3G31367, AT3G31373, AT3G31406, AT3G31430, AT3G31475, AT3G31510, AT3G31630, AT3G31905, AT3G31908, AT3G31930, AT3G31940, AT3G31945, AT3G31970, AT3G31990, AT3G32031, AT3G32032, AT3G32036, AT3G32040, AT3G32043, AT3G32050, AT3G32110, AT3G32116, AT3G32164,
AT3G32180, AT3G32260, AT3G32340, AT3G32360, AT3G32373, AT3G32385, AT3G32387, AT3G32389, AT3G32445, AT3G32465, AT3G32475, AT3G32930, AT3G32960, AT3G32975, AT3G32980, AT3G33009, AT3G33011, AT3G33030, AT3G33058, AT3G33070, AT3G33082, AT3G33097, AT3G33103, AT3G33109, AT3G33112,
AT3G33115, AT3G33118, AT3G33121, AT3G33130, AT3G33136, AT3G33148, AT3G33160, AT3G33166, AT3G33201, AT3G33205, AT3G33528, AT3G33530, AT3G33565, AT3G33572, AT3G33575, AT3G42047, AT3G42052, AT3G42054, AT3G42090, AT3G42110, AT3G42115, AT3G42140, AT3G42148, AT3G42160, AT3G42179,
AT3G42190, AT3G42200, AT3G42203, AT3G42206, AT3G42220, AT3G42250, AT3G42255, AT3G42256, AT3G42313, AT3G42316, AT3G42320, AT3G42380, AT3G42386, AT3G42390, AT3G42420, AT3G42430, AT3G42440, AT3G42445, AT3G42450, AT3G42460, AT3G42471, AT3G42475, AT3G42480, AT3G42540, AT3G42553,
AT3G42556, AT3G42557, AT3G42565, AT3G42570, AT3G42580, AT3G42600, AT3G42626, AT3G42645, AT3G42646, AT3G42656, AT3G42680, AT3G42690, AT3G42710, AT3G42714, AT3G42719, AT3G42720, AT3G42726, AT3G42770, AT3G42780, AT3G42791, AT3G42792, AT3G42794, AT3G42796, AT3G42798, AT3G42800,
AT3G42803, AT3G42806, AT3G42810, AT3G42820, AT3G42835, AT3G42836, AT3G42850, AT3G42886, AT3G42900, AT3G42920, AT3G42922, AT3G42924, AT3G42927, AT3G42970, AT3G42996, AT3G43020, AT3G43025, AT3G43060, AT3G43070, AT3G43095, AT3G43120, AT3G43128, AT3G43158, AT3G43170, AT3G43175,
AT3G43200, AT3G43240, AT3G43260, AT3G43270, AT3G43291, AT3G43302, AT3G43310, AT3G43315, AT3G43352, AT3G43410, AT3G43420, AT3G43430, AT3G43433, AT3G43436, AT3G43442, AT3G43450, AT3G43470, AT3G43490, AT3G43520, AT3G43522, AT3G43530, AT3G43540, AT3G43546, AT3G43570, AT3G43571,
AT3G43573, AT3G43575, AT3G43580, AT3G43583, AT3G43622, AT3G43623, AT3G43652, AT3G43654, AT3G43684, AT3G43710, AT3G43722, AT3G43726, AT3G43730, AT3G43740, AT3G43750, AT3G43825, AT3G43826, AT3G43832, AT3G43835, AT3G43850, AT3G43863, AT3G43867, AT3G43870, AT3G43880, AT3G43900,
AT3G43910, AT3G43950, AT3G43955, AT3G43980, AT3G44005, AT3G44006, AT3G44035, AT3G44060, AT3G44070, AT3G44080, AT3G44093, AT3G44096, AT3G44140, AT3G44160, AT3G44175, AT3G44205, AT3G44212, AT3G44215, AT3G44230, AT3G44240, AT3G44262, AT3G44270, AT3G44280, AT3G44325, AT3G44326,
AT3G44330, AT3G44370, AT3G44400, AT3G44425, AT3G44450, AT3G44470, AT3G44510, AT3G44516, AT3G44590, AT3G44605, AT3G44610, AT3G44630, AT3G44640, AT3G44670, AT3G44690, AT3G44700, AT3G44710, AT3G44713, AT3G44716, AT3G44770, AT3G44780, AT3G44793, AT3G44800, AT3G44805, AT3G44810,
AT3G44820, AT3G44935, AT3G44940, AT3G44960, AT3G44970, AT3G45093, AT3G45110, AT3G45180, AT3G45190, AT3G45210, AT3G45242, AT3G45243, AT3G45248, AT3G45252, AT3G45253, AT3G45260, AT3G45270, AT3G45275, AT3G45285, AT3G45380, AT3G45410, AT3G45446, AT3G45470, AT3G45480, AT3G45490,
AT3G45525, AT3G45540, AT3G45570, AT3G45580, AT3G45670, AT3G45673, AT3G45680, AT3G45730, AT3G45755, AT3G45760, AT3G45850, AT3G45900, AT3G45990, AT3G46070, AT3G46080, AT3G46086, AT3G46110, AT3G46186, AT3G46190, AT3G46240, AT3G46260, AT3G46270, AT3G46280, AT3G46300, AT3G46345,
AT3G46360, AT3G46370, AT3G46380, AT3G46390, AT3G46400, AT3G46410, AT3G46420, AT3G46480, AT3G46570, AT3G46600, AT3G46610, AT3G46630, AT3G46666, AT3G46700, AT3G46800, AT3G46840, AT3G46920, AT3G46960, AT3G47080, AT3G47160, AT3G47170, AT3G47190, AT3G47200, AT3G47210, AT3G47230,
AT3G47250, AT3G47341, AT3G47370, AT3G47400, AT3G47490, AT3G47530, AT3G47580, AT3G47610, AT3G47800, AT3G47836, AT3G47850, AT3G47875, AT3G47910, AT3G48070, AT3G48120, AT3G48185, AT3G48195, AT3G48209, AT3G48210, AT3G48220, AT3G48275, AT3G48370, AT3G48390, AT3G48420, AT3G48480,
AT3G48490, AT3G48510, AT3G48515, AT3G48540, AT3G48550, AT3G48640, AT3G48650, AT3G48710, AT3G48745, AT3G48770, AT3G48820, AT3G48830, AT3G48940, AT3G48960, AT3G49020, AT3G49050, AT3G49060, AT3G49070, AT3G49115, AT3G49160, AT3G49200, AT3G49210, AT3G49220, AT3G49270, AT3G49307,
AT3G49310, AT3G49320, AT3G49400, AT3G49410, AT3G49440, AT3G49450, AT3G49490, AT3G49520, AT3G49610, AT3G49630, AT3G49640, AT3G49650, AT3G49710, AT3G49765, AT3G49770, AT3G49790, AT3G49810, AT3G49830, AT3G49910, AT3G49930, AT3G49980, AT3G50020, AT3G50030, AT3G50040, AT3G50050,
AT3G50120, AT3G50150, AT3G50160, AT3G50170, AT3G50210, AT3G50290, AT3G50300, AT3G50337, AT3G50340, AT3G50350, AT3G50540, AT3G50560, AT3G50620, AT3G50625, AT3G50651, AT3G50674, AT3G50690, AT3G50695, AT3G50720, AT3G50730, AT3G50751, AT3G50755, AT3G50800, AT3G50845, AT3G50850,
AT3G50990, AT3G51020, AT3G51057, AT3G51070, AT3G51075, AT3G51090, AT3G51100, AT3G51110, AT3G51120, AT3G51150, AT3G51171, AT3G51180, AT3G51210, AT3G51220, AT3G51230, AT3G51250, AT3G51325, AT3G51340, AT3G51350, AT3G51370, AT3G51400, AT3G51660, AT3G51700, AT3G51710, AT3G51720,
AT3G51750, AT3G51930, AT3G51990, AT3G52050, AT3G52060, AT3G52105, AT3G52120, AT3G52130, AT3G52170, AT3G52210, AT3G52250, AT3G52260, AT3G52350, AT3G52440, AT3G52480, AT3G52490, AT3G52500, AT3G52510, AT3G52520, AT3G52550, AT3G52565, AT3G52580, AT3G52670, AT3G52680, AT3G52690,
AT3G52742, AT3G52790, AT3G52830, AT3G52860, AT3G52870, AT3G52920, AT3G52941, AT3G52980, AT3G53010, AT3G53040, AT3G53080, AT3G53190, AT3G53250, AT3G53270, AT3G53310, AT3G53330, AT3G53365, AT3G53370, AT3G53550, AT3G53560, AT3G53611, AT3G53668, AT3G53770, AT3G53810, AT3G53820,
AT3G53950, AT3G53965, AT3G53970, AT3G53980, AT3G53990, AT3G54130, AT3G54190, AT3G54210, AT3G54270, AT3G54290, AT3G54440, AT3G54450, AT3G54460, AT3G54500, AT3G54550, AT3G54680, AT3G54750, AT3G54780, AT3G54790, AT3G54802, AT3G54804, AT3G54910, AT3G54925, AT3G54940, AT3G55020,
AT3G55070, AT3G55080, AT3G55190, AT3G55240, AT3G55310, AT3G55420, AT3G55430, AT3G55470, AT3G55550, AT3G55566, AT3G55573, AT3G55677, AT3G55720, AT3G55840, AT3G55930, AT3G55960, AT3G56020, AT3G56050, AT3G56080, AT3G56230, AT3G56260, AT3G56360, AT3G56410, AT3G56480, AT3G56540,
AT3G56580, AT3G56590, AT3G56610, AT3G56740, AT3G56760, AT3G56770, AT3G56880, AT3G57020, AT3G57160, AT3G57200, AT3G57280, AT3G57310, AT3G57320, AT3G57340, AT3G57350, AT3G57370, AT3G57400, AT3G57450, AT3G57460, AT3G57470, AT3G57580, AT3G57750, AT3G57760, AT3G57800, AT3G57880,
AT3G57940, AT3G57950, AT3G57958, AT3G57970, AT3G58000, AT3G58020, AT3G58030, AT3G58035, AT3G58140, AT3G58165, AT3G58193, AT3G58200, AT3G58210, AT3G58240, AT3G58260, AT3G58300, AT3G58320, AT3G58340, AT3G58380, AT3G58390, AT3G58400, AT3G58420, AT3G58430, AT3G58440, AT3G58510,
AT3G58530, AT3G58570, AT3G58690, AT3G58700, AT3G58730, AT3G58795, AT3G58820, AT3G58830, AT3G58860, AT3G58900, AT3G58910, AT3G58930, AT3G58940, AT3G58950, AT3G58975, AT3G58980, AT3G59020, AT3G59040, AT3G59068, AT3G59070, AT3G59110, AT3G59120, AT3G59170, AT3G59180, AT3G59190,
AT3G59210, AT3G59230, AT3G59240, AT3G59250, AT3G59290, AT3G59300, AT3G59350, AT3G59390, AT3G59415, AT3G59430, AT3G59440, AT3G59480, AT3G59500, AT3G59580, AT3G59590, AT3G59620, AT3G59630, AT3G59660, AT3G59670, AT3G59680, AT3G59730, AT3G59750, AT3G59830, AT3G59940, AT3G60070,
AT3G60090, AT3G60110, AT3G60150, AT3G60210, AT3G60328, AT3G60340, AT3G60370, AT3G60380, AT3G60420, AT3G60450, AT3G60490, AT3G60520, AT3G60540, AT3G60590, AT3G60610, AT3G60647, AT3G60670, AT3G60700, AT3G60730, AT3G60760, AT3G60790, AT3G60850, AT3G60910, AT3G60930, AT3G60961,
AT3G60972, AT3G61020, AT3G61100, AT3G61118, AT3G61210, AT3G61260, AT3G61270, AT3G61290, AT3G61320, AT3G61389, AT3G61390, AT3G61500, AT3G61520, AT3G61571, AT3G61755, AT3G61770, AT3G61825, AT3G61870, AT3G61900, AT3G61920, AT3G61947, AT3G61962, AT3G62000, AT3G62010, AT3G62060,
AT3G62080, AT3G62120, AT3G62330, AT3G62350, AT3G62360, AT3G62370, AT3G62422, AT3G62460, AT3G62530, AT3G62550, AT3G62570, AT3G62580, AT3G62630, AT3G62725, AT3G62730, AT3G62860, AT3G62930, AT3G62940, AT3G62950, AT3G63040, AT3G63070, AT3G63095, AT3G63210, AT3G63233, AT3G66654,
AT4G00070, AT4G00130, AT4G00170, AT4G00225, AT4G00232, AT4G00238, AT4G00250, AT4G00270, AT4G00390, AT4G00420, AT4G00467, AT4G00560, AT4G00600, AT4G00750, AT4G00890, AT4G00905, AT4G00980, AT4G00985, AT4G00990, AT4G01000, AT4G01030, AT4G01090, AT4G01130, AT4G01140, AT4G01210,
AT4G01260, AT4G01270, AT4G01290, AT4G01310, AT4G01328, AT4G01330, AT4G01335, AT4G01400, AT4G01455, AT4G01460, AT4G01490, AT4G01515, AT4G01530, AT4G01600, AT4G01610, AT4G01670, AT4G01671, AT4G01760, AT4G01810, AT4G01920, AT4G01930, AT4G01960, AT4G02090, AT4G02120, AT4G02170,
AT4G02180, AT4G02210, AT4G02230, AT4G02300, AT4G02310, AT4G02317, AT4G02325, AT4G02400, AT4G02410, AT4G02465, AT4G02482, AT4G02540, AT4G02550, AT4G02555, AT4G02580, AT4G02610, AT4G02620, AT4G02655, AT4G02660, AT4G02715, AT4G02733, AT4G02740, AT4G02800, AT4G02900, AT4G02910,
AT4G02930, AT4G02940, AT4G03010, AT4G03030, AT4G03038, AT4G03063, AT4G03113, AT4G03115, AT4G03140, AT4G03165, AT4G03230, AT4G03290, AT4G03305, AT4G03370, AT4G03376, AT4G03420, AT4G03450, AT4G03565, AT4G03580, AT4G03590, AT4G03635, AT4G03695, AT4G03728, AT4G03732, AT4G03740,
AT4G03760, AT4G03810, AT4G03811, AT4G03813, AT4G03816, AT4G03823, AT4G03825, AT4G03827, AT4G03830, AT4G03835, AT4G03870, AT4G03911, AT4G03920, AT4G03923, AT4G03926, AT4G03930, AT4G03965, AT4G04010, AT4G04077, AT4G04110, AT4G04140, AT4G04145, AT4G04165, AT4G04170, AT4G04175,
AT4G04190, AT4G04223, AT4G04245, AT4G04260, AT4G04276, AT4G04280, AT4G04290, AT4G04293, AT4G04296, AT4G04300, AT4G04313, AT4G04315, AT4G04316, AT4G04340, AT4G04360, AT4G04380, AT4G04390, AT4G04392, AT4G04402, AT4G04404, AT4G04408, AT4G04409, AT4G04440, AT4G04460, AT4G04480,
AT4G04545, AT4G04547, AT4G04580, AT4G04601, AT4G04614, AT4G04630, AT4G04635, AT4G04655, AT4G04680, AT4G04692, AT4G04693, AT4G04730, AT4G04745, AT4G04750, AT4G04760, AT4G04880, AT4G04957, AT4G04960, AT4G04972, AT4G04980, AT4G04990, AT4G05060, AT4G05070, AT4G05071, AT4G05073,
AT4G05080, AT4G05095, AT4G05140, AT4G05150, AT4G05170, AT4G05230, AT4G05240, AT4G05250, AT4G05260, AT4G05300, AT4G05360, AT4G05400, AT4G05460, AT4G05470, AT4G05475, AT4G05494, AT4G05500, AT4G05502, AT4G05510, AT4G05523, AT4G05553, AT4G05570, AT4G05575, AT4G05580, AT4G05583,
AT4G05584, AT4G05585, AT4G05590, AT4G05594, AT4G05613, AT4G05620, AT4G05631, AT4G05632, AT4G06483, AT4G06488, AT4G06489, AT4G06491, AT4G06493, AT4G06501, AT4G06517, AT4G06520, AT4G06521, AT4G06525, AT4G06530, AT4G06535, AT4G06536, AT4G06537, AT4G06538, AT4G06547, AT4G06548,
AT4G06549, AT4G06550, AT4G06557, AT4G06565, AT4G06566, AT4G06569, AT4G06571, AT4G06572, AT4G06583, AT4G06594, AT4G06597, AT4G06600, AT4G06603, AT4G06609, AT4G06611, AT4G06612, AT4G06614, AT4G06617, AT4G06619, AT4G06630, AT4G06632, AT4G06635, AT4G06636, AT4G06638, AT4G06641,
AT4G06646, AT4G06648, AT4G06654, AT4G06658, AT4G06660, AT4G06670, AT4G06676, AT4G06696, AT4G06697, AT4G06708, AT4G06710, AT4G06722, AT4G06748, AT4G06750, AT4G06752, AT4G07031, AT4G07320, AT4G07336, AT4G07390, AT4G07425, AT4G07454, AT4G07458, AT4G07460, AT4G07495, AT4G07515,
AT4G07516, AT4G07521, AT4G07524, AT4G07583, AT4G07605, AT4G07662, AT4G07706, AT4G07713, AT4G07770, AT4G07790, AT4G07795, AT4G07806, AT4G07810, AT4G07840, AT4G07862, AT4G07896, AT4G07917, AT4G07920, AT4G07934, AT4G07943, AT4G07950, AT4G08022, AT4G08028, AT4G08032, AT4G08036,
AT4G08039, AT4G08050, AT4G08053, AT4G08056, AT4G08076, AT4G08078, AT4G08090, AT4G08091, AT4G08094, AT4G08096, AT4G08097, AT4G08098, AT4G08099, AT4G08108, AT4G08115, AT4G08132, AT4G08145, AT4G08151, AT4G08160, AT4G08200, AT4G08230, AT4G08262, AT4G08270, AT4G08275, AT4G08280,
AT4G08310, AT4G08333, AT4G08336, AT4G08340, AT4G08345, AT4G08347, AT4G08351, AT4G08360, AT4G08370, AT4G08395, AT4G08406, AT4G08410, AT4G08430, AT4G08455, AT4G08460, AT4G08485, AT4G08530, AT4G08540, AT4G08570, AT4G08593, AT4G08596, AT4G08599, AT4G08630, AT4G08640, AT4G08645,
AT4G08652, AT4G08655, AT4G08670, AT4G08680, AT4G08691, AT4G08710, AT4G08760, AT4G08765, AT4G08780, AT4G08790, AT4G08800, AT4G08830, AT4G08868, AT4G08869, AT4G08872, AT4G08874, AT4G08895, AT4G08910, AT4G08940, AT4G08945, AT4G08949, AT4G09012, AT4G09040, AT4G09070, AT4G09143,
AT4G09146, AT4G09150, AT4G09190, AT4G09420, AT4G09430, AT4G09440, AT4G09462, AT4G09470, AT4G09530, AT4G09560, AT4G09584, AT4G09587, AT4G09630, AT4G09647, AT4G09649, AT4G09660, AT4G09670, AT4G09700, AT4G09710, AT4G09760, AT4G09830, AT4G09875, AT4G09890, AT4G09920, AT4G09987,
AT4G10030, AT4G10080, AT4G10110, AT4G10130, AT4G10150, AT4G10160, AT4G10170, AT4G10190, AT4G10200, AT4G10201, AT4G10230, AT4G10270, AT4G10320, AT4G10390, AT4G10440, AT4G10470, AT4G10490, AT4G10500, AT4G10530, AT4G10596, AT4G10603, AT4G10620, AT4G10660, AT4G10700, AT4G10730,
AT4G10740, AT4G10800, AT4G10820, AT4G10870, AT4G10895, AT4G10910, AT4G10925, AT4G10950, AT4G11000, AT4G11020, AT4G11030, AT4G11100, AT4G11170, AT4G11180, AT4G11190, AT4G11300, AT4G11310, AT4G11340, AT4G11380, AT4G11385, AT4G11393, AT4G11400, AT4G11440, AT4G11655, AT4G11730,
AT4G11750, AT4G11770, AT4G11800, AT4G11810, AT4G11860, AT4G11900, AT4G11910, AT4G11911, AT4G11950, AT4G11990, AT4G12000, AT4G12010, AT4G12050, AT4G12060, AT4G12090, AT4G12100, AT4G12130, AT4G12150, AT4G12260, AT4G12290, AT4G12334, AT4G12370, AT4G12410, AT4G12426, AT4G12450,
AT4G12500, AT4G12530, AT4G12580, AT4G12670, AT4G12710, AT4G12790, AT4G12810, AT4G12825, AT4G12850, AT4G12870, AT4G12900, AT4G12915, AT4G12930, AT4G12950, AT4G12980, AT4G12990, AT4G13030, AT4G13060, AT4G13100, AT4G13120, AT4G13130, AT4G13170, AT4G13230, AT4G13245, AT4G13262,
AT4G13285, AT4G13370, AT4G13440, AT4G13455, AT4G13495, AT4G13500, AT4G13572, AT4G13575, AT4G13580, AT4G13600, AT4G13611, AT4G13620, AT4G13690, AT4G13730, AT4G13790, AT4G13840, AT4G13860, AT4G13970, AT4G13990, AT4G14060, AT4G14103, AT4G14135, AT4G14149, AT4G14165, AT4G14200,
AT4G14225, AT4G14230, AT4G14260, AT4G14270, AT4G14272, AT4G14300, AT4G14301, AT4G14305, AT4G14330, AT4G14342, AT4G14358, AT4G14360, AT4G14403, AT4G14460, AT4G14490, AT4G14500, AT4G14615, AT4G14650, AT4G14695, AT4G14720, AT4G14780, AT4G14815, AT4G14900, AT4G14905, AT4G14930,
AT4G14980, AT4G14990, AT4G15000, AT4G15010, AT4G15030, AT4G15040, AT4G15050, AT4G15160, AT4G15240, AT4G15260, AT4G15270, AT4G15390, AT4G15430, AT4G15450, AT4G15460, AT4G15470, AT4G15545, AT4G15563, AT4G15610, AT4G15620, AT4G15630, AT4G15650, AT4G15660, AT4G15715, AT4G15740,
AT4G15765, AT4G15840, AT4G15860, AT4G15930, AT4G15970, AT4G15975, AT4G15980, AT4G15990, AT4G16024, AT4G16045, AT4G16105, AT4G16146, AT4G16150, AT4G16155, AT4G16180, AT4G16220, AT4G16235, AT4G16330, AT4G16410, AT4G16430, AT4G16442, AT4G16444, AT4G16490, AT4G16500, AT4G16540,
AT4G16550, AT4G16563, AT4G16580, AT4G16630, AT4G16640, AT4G16650, AT4G16680, AT4G16745, AT4G16790, AT4G16840, AT4G16855, AT4G16880, AT4G16935, AT4G16970, AT4G17000, AT4G17070, AT4G17080, AT4G17100, AT4G17140, AT4G17150, AT4G17210, AT4G17245, AT4G17250, AT4G17310, AT4G17350,
AT4G17390, AT4G17410, AT4G17420, AT4G17440, AT4G17450, AT4G17453, AT4G17470, AT4G17486, AT4G17512, AT4G17565, AT4G17616, AT4G17670, AT4G17680, AT4G17700, AT4G17713, AT4G17720, AT4G17740, AT4G17760, AT4G17780, AT4G17800, AT4G17810, AT4G17830, AT4G17840, AT4G17850, AT4G17860,
AT4G17910, AT4G17930, AT4G18070, AT4G18150, AT4G18255, AT4G18260, AT4G18320, AT4G18340, AT4G18372, AT4G18375, AT4G18400, AT4G18425, AT4G18440, AT4G18500, AT4G18540, AT4G18660, AT4G18820, AT4G18850, AT4G18900, AT4G18905, AT4G18920, AT4G18930, AT4G18940, AT4G18950, AT4G18970,
AT4G18975, AT4G19006, AT4G19050, AT4G19070, AT4G19110, AT4G19112, AT4G19150, AT4G19160, AT4G19180, AT4G19190, AT4G19200, AT4G19220, AT4G19239, AT4G19410, AT4G19420, AT4G19430, AT4G19440, AT4G19460, AT4G19500, AT4G19510, AT4G19530, AT4G19550, AT4G19580, AT4G19590, AT4G19610,
AT4G19670, AT4G19740, AT4G19750, AT4G19760, AT4G19780, AT4G19800, AT4G19820, AT4G19830, AT4G19940, AT4G19950, AT4G19980, AT4G20006, AT4G20080, AT4G20160, AT4G20210, AT4G20220, AT4G20230, AT4G20250, AT4G20310, AT4G20320, AT4G20420, AT4G20450, AT4G20730, AT4G20810, AT4G20820,
AT4G20840, AT4G20860, AT4G20920, AT4G20930, AT4G21020, AT4G21110, AT4G21140, AT4G21216, AT4G21240, AT4G21260, AT4G21300, AT4G21360, AT4G21363, AT4G21460, AT4G21620, AT4G21630, AT4G21640, AT4G21650, AT4G21745, AT4G21770, AT4G21780, AT4G21820, AT4G21880, AT4G21910, AT4G21920,
AT4G21970, AT4G22020, AT4G22030, AT4G22060, AT4G22190, AT4G22214, AT4G22217, AT4G22280, AT4G22360, AT4G22520, AT4G22530, AT4G22560, AT4G22580, AT4G22620, AT4G22635, AT4G22666, AT4G22750, AT4G22753, AT4G22770, AT4G22790, AT4G22800, AT4G22810, AT4G22820, AT4G22850, AT4G22870,
AT4G22960, AT4G23000, AT4G23030, AT4G23040, AT4G23050, AT4G23090, AT4G23110, AT4G23120, AT4G23364, AT4G23440, AT4G23470, AT4G23490, AT4G23500, AT4G23520, AT4G23580, AT4G23590, AT4G23610, AT4G23720, AT4G23730, AT4G23820, AT4G23860, AT4G23885, AT4G23930, AT4G23950, AT4G24015,
AT4G24050, AT4G24060, AT4G24070, AT4G24090, AT4G24200, AT4G24290, AT4G24350, AT4G24370, AT4G24380, AT4G24420, AT4G24430, AT4G24480, AT4G24550, AT4G24600, AT4G24652, AT4G24710, AT4G24810, AT4G24860, AT4G24970, AT4G24973, AT4G24974, AT4G24977, AT4G25020, AT4G25070, AT4G25150,
AT4G25170, AT4G25180, AT4G25210, AT4G25235, AT4G25300, AT4G25400, AT4G25410, AT4G25433, AT4G25510, AT4G25610, AT4G25660, AT4G25670, AT4G25672, AT4G25690, AT4G25790, AT4G25940, AT4G26020, AT4G26040, AT4G26060, AT4G26095, AT4G26120, AT4G26190, AT4G26220, AT4G26240, AT4G26255,
AT4G26288, AT4G26350, AT4G26365, AT4G26400, AT4G26480, AT4G26488, AT4G26540, AT4G26542, AT4G26555, AT4G26710, AT4G26770, AT4G26820, AT4G26860, AT4G26880, AT4G26910, AT4G26920, AT4G26950, AT4G26980, AT4G26990, AT4G27020, AT4G27100, AT4G27130, AT4G27250, AT4G27270, AT4G27290,
AT4G27300, AT4G27340, AT4G27360, AT4G27380, AT4G27400, AT4G27450, AT4G27560, AT4G27585, AT4G27610, AT4G27680, AT4G27700, AT4G27720, AT4G27740, AT4G27850, AT4G27870, AT4G27885, AT4G27890, AT4G27930, AT4G28010, AT4G28020, AT4G28025, AT4G28030, AT4G28080, AT4G28140, AT4G28180,
AT4G28200, AT4G28230, AT4G28290, AT4G28330, AT4G28360, AT4G28397, AT4G28430, AT4G28440, AT4G28450, AT4G28703, AT4G28740, AT4G28775, AT4G28840, AT4G28915, AT4G28930, AT4G28940, AT4G28990, AT4G29000, AT4G29030, AT4G29090, AT4G29103, AT4G29120, AT4G29200, AT4G29276, AT4G29400,
AT4G29410, AT4G29490, AT4G29530, AT4G29548, AT4G29650, AT4G29654, AT4G29680, AT4G29710, AT4G29735, AT4G29760, AT4G29770, AT4G29780, AT4G29790, AT4G29890, AT4G29930, AT4G29950, AT4G30010, AT4G30020, AT4G30040, AT4G30050, AT4G30130, AT4G30150, AT4G30170, AT4G30180, AT4G30240,
AT4G30310, AT4G30350, AT4G30400, AT4G30410, AT4G30450, AT4G30470, AT4G30490, AT4G30500, AT4G30640, AT4G30690, AT4G30760, AT4G30770, AT4G30800, AT4G30820, AT4G30880, AT4G30910, AT4G30970, AT4G30990, AT4G30993, AT4G31000, AT4G31040, AT4G31075, AT4G31100, AT4G31115, AT4G31136,
AT4G31230, AT4G31250, AT4G31265, AT4G31310, AT4G31320, AT4G31330, AT4G31355, AT4G31360, AT4G31398, AT4G31420, AT4G31460, AT4G31510, AT4G31570, AT4G31620, AT4G31875, AT4G31880, AT4G31890, AT4G31985, AT4G32000, AT4G32020, AT4G32060, AT4G32080, AT4G32270, AT4G32272, AT4G32290,
AT4G32295, AT4G32330, AT4G32340, AT4G32350, AT4G32370, AT4G32375, AT4G32380, AT4G32430, AT4G32460, AT4G32475, AT4G32480, AT4G32530, AT4G32620, AT4G32670, AT4G32680, AT4G32700, AT4G32765, AT4G32790, AT4G32800, AT4G32820, AT4G32870, AT4G32960, AT4G32970, AT4G33080, AT4G33100,
AT4G33110, AT4G33120, AT4G33145, AT4G33150, AT4G33180, AT4G33230, AT4G33290, AT4G33355, AT4G33420, AT4G33480, AT4G33640, AT4G33660, AT4G33666, AT4G33700, AT4G33720, AT4G33740, AT4G33760, AT4G33770, AT4G33780, AT4G33840, AT4G33865, AT4G33870, AT4G33890, AT4G33930, AT4G33940,
AT4G33945, AT4G33960, AT4G33980, AT4G33985, AT4G34035, AT4G34065, AT4G34170, AT4G34220, AT4G34290, AT4G34310, AT4G34330, AT4G34360, AT4G34420, AT4G34450, AT4G34560, AT4G34588, AT4G34760, AT4G34770, AT4G34780, AT4G34810, AT4G34910, AT4G34960, AT4G35070, AT4G35110, AT4G35120,
AT4G35130, AT4G35150, AT4G35220, AT4G35240, AT4G35270, AT4G35370, AT4G35380, AT4G35410, AT4G35670, AT4G35725, AT4G35750, AT4G35785, AT4G35850, AT4G35940, AT4G35980, AT4G35985, AT4G35987, AT4G36000, AT4G36080, AT4G36090, AT4G36120, AT4G36170, AT4G36210, AT4G36230, AT4G36268,
AT4G36370, AT4G36390, AT4G36470, AT4G36510, AT4G36515, AT4G36550, AT4G36580, AT4G36590, AT4G36700, AT4G36750, AT4G36770, AT4G36790, AT4G36791, AT4G36808, AT4G36820, AT4G36840, AT4G36850, AT4G36860, AT4G36925, AT4G36980, AT4G37020, AT4G37030, AT4G37100, AT4G37175, AT4G37180,
AT4G37190, AT4G37210, AT4G37220, AT4G37235, AT4G37240, AT4G37250, AT4G37380, AT4G37432, AT4G37440, AT4G37510, AT4G37530, AT4G37553, AT4G37700, AT4G37705, AT4G37710, AT4G37820, AT4G37850, AT4G37860, AT4G37900, AT4G37950, AT4G38070, AT4G38080, AT4G38100, AT4G38120, AT4G38200,
AT4G38250, AT4G38260, AT4G38280, AT4G38340, AT4G38350, AT4G38370, AT4G38490, AT4G38550, AT4G38640, AT4G38660, AT4G38670, AT4G38690, AT4G38730, AT4G38810, AT4G38840, AT4G38860, AT4G38870, AT4G38900, AT4G38930, AT4G38932, AT4G39020, AT4G39040, AT4G39050, AT4G39060, AT4G39110,
AT4G39195, AT4G39300, AT4G39600, AT4G39672, AT4G39675, AT4G39680, AT4G39690, AT4G39700, AT4G39750, AT4G39760, AT4G39780, AT4G39795, AT4G39810, AT4G39860, AT4G39960, AT4G40000, AT4G40011, AT4G40030, AT4G40050, AT4G40065, AT4G40080, AT59, AT5G01110, AT5G01140, AT5G01200,
AT5G01210, AT5G01250, AT5G01290, AT5G01335, AT5G01480, AT5G01570, AT5G01590, AT5G01715, AT5G01720, AT5G01740, AT5G01760, AT5G01849, AT5G01860, AT5G01950, AT5G02000, AT5G02021, AT5G02050, AT5G02140, AT5G02160, AT5G02280, AT5G02420, AT5G02430, AT5G02440, AT5G02460, AT5G02520,
AT5G02530, AT5G02580, AT5G02590, AT5G02640, AT5G02650, AT5G02700, AT5G02710, AT5G02760, AT5G02860, AT5G02890, AT5G02910, AT5G02940, AT5G02950, AT5G03020, AT5G03060, AT5G03100, AT5G03110, AT5G03180, AT5G03220, AT5G03285, AT5G03310, AT5G03330, AT5G03345, AT5G03370, AT5G03420
